SPDEF (SAM pointed domain containing ETS transcription factor)
Homo sapiens, ChEA3 tissue library, innate immunity

Content: genes co-expressed with the factor in samples of this tissue

Co-expressed genes (300):
HPX, PPM1AP1, TTC36, MYBPHL, DHH, OR2H2, LVRN, MARK2P6, LRRC66, AMH, SLC25A31, RP11-175I6.1, RPSAP52, AURKC, KRTAP5-2, KRTAP5-1, C1orf116, ADAM5, RP11-2C24.5, POLR2A, C5orf47, ALS2, OOSP1, RSPH4A, RP11-733D4.2,
RP11-589C21.2, KLHL24, CHD2, ACOT12, EIF3A, GAGE10, DNAH10, TNXB, SYCE3, HRK, AC010095.6, TMEM81, REM2, BCRP3, CDKL4, CYCSP32, RSL24D1P8, NUTM2F, AC012354.8, RPL7L1P5, DCAF4L2, PAF1, BEND3P3, SPPL3, ASB10,
RP11-35N6.6, OVGP1, GNL1, CFAP43, VN1R67P, PLK2, RP11-166N6.1, CFAP53, GAPDHP48, CAVIN4, LMTK2, GOLGA6A, ARHGAP12, YTHDC1, PTP4A2P1, AFF4, DNAJA1, TIGD3, GDPD3, ANKRD31, CREBRF, PARD6G, AOC2, KRTAP27-1, INTS2,
TUFT1, GOLGA6B, CA3, ELOVL4, NUCLEOLIN, RP11-104H15.12, TSC1, GJC2, NXPE2, HSPD1P10, RP1-144C9.2, NSUN7, IQCN, NPY1R, GAL3ST1, NPIPP1, PYY2, LRRC23, CTD-2649C14.1, IGFALS, H1-0, TRBV23OR9-2, ZNF622, SAFB2, YTHDF1,
TINCR, HNRNPH3, PCDHA12, PGC, ATP6V1C1, LY6G6C, RP11-275O18.1, DDIT3, MRPS15P1, CTC-278L1.1, PHF24, CCDC17, MRPS31P2, NMU, CNTNAP3P1, MAGEB17, SALL3, MAP7D2, TRIM75, YBX1P2, ADGRV1, SLC25A18, GPR62, CKAP2P1, YTHDF3,
RPS15AP36, TRIM3, CUL3, CPO, KCTD2, PPP1R3F, MIB2, TNRC6C, CIART, GET4, INSL5, AC244489.1, SLC6A15, DPPA2P2, TCEAL9, RP11-321E2.5, PHF13, SPACA4, RP11-580J4.1, RP11-428P16.2, HMGB1P20, STK11, LAMP2, ESF1, DSCAM,
FNDC7, RP11-188I24.1, DASS-312M4.10, TBC1D15, ZNF211, KRT18P11, ASH1L, AC006486.9, CCHCR1, CAMSAP3, RP3-403A15.1, SLC6A13, ADAM11, CTD-2666L21.1, HSD11B2, MARK4, KCTD8, SEC62, RP11-287D1.3, RNF112, MCFD2P1, FUT3, CTB-167G5.7, BMS1P13, BMS1P10,
ATF7IP, FNIP1, MARK3P3, SLC8A2, HNRNPCP1, TVP23C-CDRT4, OR7E26P, GCNA, WASHC2A, CTC-429C10.7, SLU7, EFNA3, MTTP, EEF1DP8, SMG6, PCDHAC1, NAALAD2, BPTF, FOXI1, KLHL40, RP11-231C14.4, SAA4, ZNF322, SUPT5H, DMPK,
RAPSN, PPP1R15A, MATCAP2, CTRB2, RNF40, SIRT1, LRRC70, RRAGC, RFPL4AP3, KANSL1, MAPK8IP2, PRRT1, FXR2, RBM24, FAM168B, SESN2, CTD-2535L24.2, CCDC89, UBE2V1P7, BBC3, DRC4, ZNF205, C2orf66, TEX29, ZNF446,
MKRN1, RIOK3, RP11-366M4.19, GARIN1A, ZNF300, VXN, NPIPA8, ZIM2, PCDH8P1, ANKRD2, QRICH2, FGF2, SLC25A44, AC019097.7, NPM1P5, CT45A11P, SAXO4, TGM4, TNFRSF10D, ZNF653, CREB5, CLRN3, RP11-397G5.2, WASHC2C, TPTE2,
H1-10, CACYBPP2, TP53INP1, PIWIL2, RP13-210D15.9, KLHL15, MAL2, KCNT2, CTB-50L17.10, UBE2V1P5, C1QTNF12, RP11-407N17.3, IRX5, HSPA4, SEC61G, SREK1IP1, OR2H5P, RANP4, CCDC181, MT1X, WDR19, PRX, POFUT2, ACHE, GPR107,
RP11-849F2.7, RP11-167N4.5, SAT2, TCAP, SSTR4, CRYAA, WNT11, ZDBF2, STAG1, PHF1, SNAPC1, DNAJB2, RCVRN, ATF4P1, ATF4P2, GDI1, PTOV1, ST13, MAN1B1, IL13RA2, CRY1, IDI2, TRIM64EP, FABP3P2, OTUD3
